Organism: Homo sapiens
Source: Harmonizome dataset GO Biological Process Annotations 2025
Set type: biological process
Association: gene-biological process associations from curated gene annotations
Measurement: association by literature curation

Genes (172):
ENPP2, CHI3L1, CCL19, AGAP2, ACVR2A, CIB1, LRRK2, BMP2, ADCYAP1, PELI2, C3, ABL1, RASGRP1, FGF7, TGFB1, PINK1, TBX1, HLA-DRB1, KNDC1, IL3, IRGM, UBE2K, ANGPT1, FBH1, GPER1,
WNK3, KDR, VEGFA, PTK2, THPO, FAXDC2, RAP1A, LIF, GPNMB, MAP3K12, IL34, PRKAG1, XRCC5, STOX1, BRAT1, CD74, EGFR, EFNA1, TENM1, SPNS1, RNASE3, EFNA5, LIMCH1, ALS2, ATG14,
NEK10, MRNIP, PROM2, ANGPT4, CNOT9, PTK2B, RIPK1, TNF, TXN2, DGKQ, IL6, CAB39, CAMKK2, DUSP19, CARD14, TOM1L1, IL5, DDRGK1, MMD, CENPE, SPDYA, MYDGF, MAD2L2, PDGFB, CD4,
MMP9, CLIP3, RAP2A, CEMIP, MT3, PDZD2, CREBL2, IL11, XRCC6, ZNF268, LACRT, CSPG4, FLT4, PKN1, ODAM, FGF19, TNIK, LCP2, HDAC3, RASSF2, MUSK, DAXX, CACUL1, RPTOR, RIPK2,
THBS4, TNK2, CD80, CRIPTO3, CCM2, REPS1, PFN2, RNASE1, SNX9, BRAF, CSF1R, PLAUR, MAPRE3, NKX3-1, RACK1, ADIPOQ, PPIA, SIRT1, NIBAN1, FLOT1, EIF4G1, GAS6, EREG, XBP1, ITLN1,
NPTN, ARHGEF2, RELN, MMD2, PDGFA, RAPGEF2, OPRD1, CDPF1, ARRB1, FNIP2, SEMA4D, VEGFB, RSPO1, MAP3K5, S1PR2, CCR7, STK4, TAB2, ARAF, MAPK1, WDFY2, PARK7, CDK2AP1, FGF10, SPHK1,
CARTPT, SPRY2, TRIM6-TRIM34, BANK1, IQGAP1, TRAF4, EGF, FNIP1, FAM20A, ROCK2, AKT1, RALB, PDCD10, PTPRC, MAP2K3, JTB, RARRES2, IL15, DDR2, AKTIP, ERBB4, BMP4

Gene set: positive regulation of protein phosphorylation
Any process that activates or increases the frequency, rate or extent of addition of phosphate groups to amino acids within a protein. (Gene Ontology, GO_0001934)
Link: http://amigo.geneontology.org/amigo/term/GO:0001934
